# response to electrical stimulus

Organism: Canis lupus familiaris
Source: Gene Ontology annotations
Aspect: biological process
Evidence codes: IEA electronic annotation

Any process that results in a change in state or activity of a cell or an organism (in terms of movement, secretion, enzyme production, gene expression, etc.) as a result of an electrical stimulus.

Genes annotated directly (1):
- PRICKLE1 (prickle planar cell polarity protein 1): involved in, IEA

Further genes annotated to more specific terms (3):
NEUROD2 PALM PTEN

Identifier: GO:0051602
Parent terms: is a response to abiotic stimulus
Child terms with annotated genes: cellular response to electrical stimulus (3)
